microphthalmia with limb anomalies
Xenopus laevis, Alliance of Genome Resources disease annotations

A syndrome that is characterized by autosomal recessive inheritance of bilateral or unilateral clinical anophthalmia or microphthalmia and synostosis, syndactyly, oligodactyly and/or polydactyly that has material basis in homozygous mutation in the SMOC1 gene on chromosome 14q24.

Identifier: DOID:0060861
Synonyms: anophthalmia-syndactyly; anophthalmia-syndactyly syndrome; anophthalmia Waardenburg syndrome; Anophthalmos-syndactyly; anophthalmos with limb anomalies; MLA
Parent terms: is a autosomal recessive disease; is a Waardenburg syndrome
Evidence codes: IEA electronic annotation

Associated genes (2):
- smoc1.L (SPARC related modular calcium binding 1 L homeolog): implicated via orthology, IEA based on SMOC1 (Hsa)
- smoc1.S (SPARC related modular calcium binding 1 S homeolog): implicated via orthology, IEA based on SMOC1 (Hsa)
